microRNA set: GGCGAAC
Species: Mus musculus
Database: miEAA, miRBase Seed family mature

microRNAs (1):
mmu-miR-541-3p
